# mmu-miR-199a-3p

Organism: Mus musculus
Source: Enrichr library TargetScan microRNA 2017
Set type: predicted targets of a microRNA
Resource: http://www.targetscan.org/

Genes (1750):
Bbip1, Bdkrb2, Cdkn2b, Celf1, Mrgbp, Ypel2, Cbx5, Pvrig, Gpx8, Dpp10, Ankrd13c, Fmn1, Spry3, Tnfaip1, Rgs9bp, Rreb1, Adra2a, Sh3tc2, Dele1, Tanc2, Cadps2, Phf6, Edem3, Aicda, Csmd3,
Frmpd4, Elf4, Stn1, Cd109, Kctd4, Dnajb14, Mlph, Ggnbp2, Abhd2, Rab11fip1, Suz12, Ctdsp2, Tnip2, Ring1, Lox, Rd3, Pabir3, Gga3, Fgd1, Mtmr10, Lgals8, Kl, Abhd13, Chek1, Tollip,
Stmn2, Adarb1, Mdga2, Tshr, Tmprss2, Sh3rf1, Pikfyve, Plekhm3, Taf4b, Smcr8, Tspyl5, Hcfc2, Pkhd1l1, Fmnl1, Kif21b, Mxd4, Ywhaz, Mtpap, Myo10, Ppm1l, Bmf, Tra2b, Kdm3a, Caprin1, Anks1,
Kcnk2, Fam53b, Fnta, Arhgap10, Arhgap21, Enkur, Epb41l5, Myo5c, Jaml, Rimklb, Slc7a1, Abi2, Mdga1, Vcpip1, Ush2a, Saxo6, Cdc50b, Zbtb33, Gucy1a1, Lamc1, Gtf2h5, Hhipl2, Xpo4, Strada, Thbs1, Batf2,
Tppp, Wwtr1, Papss2, Sc5d, Cldn12, Fktn, Ano5, Sh3bp2, Nedd4, Slc25a15, Opa3, Fkbp10, Tbc1d14, Erbb4, Slc25a13, Arl8b, Med12l, Nacc1, C2ORF80, Rcor3, Aff4, Kansl3, Extl2, N4bp3, Sestd1,
Taok1, Socs4, Scube1, Prpf40a, Ostm1, Mki67, Scn1a, Zfyve19, Tmem248, Frmd4b, C8ORF82, Snx11, Cnot7, Csf1, Ascl2, Gucy1b1, Dync1li1, Sh3glb1, Anxa7, Cdc14a, Mlh3, Itgb3, Zhx2, Hmgb3, KIAA1147,
Srsf4, Tusc2, Klhl28, Sumo3, Slc23a1, Fam199x, Tspan3, Usp31, Ldlrad4, Map3k5, Tenm4, Pds5a, Mrpl12, Pik3r1, Dydc2, Bcar3, Ptger2, C8ORF59, Tcea1, Tmem250, Zfp639, C18ORF63, Sez6l2, Setd7, Wscd1,
Fgf2, Slc18a3, Ldb3, Hs6st3, Wtap, Ssh1, Rabep1, Kras, Nkrf, Hipk2, Vax1, Mgam, Mga, Nek6, Abr, Iqch, Esrp1, C1ORF115, Dnajb12, Nptx1, E2f3, Syt15, Adgrf2, Caln1, Ank2, Parp8,
Foxred2, Kcnd2, Gpm6a, Nadk, Elmo1, Mtfr1, Klf16, Ints6, Rngtt, Cnot6l, Slc25a2, Ankrd33b, Cxcl14, Prkaa2, Mmgt1, Rapgef5, Zcchc24, Acbd3, Cep19, Cpeb4, Mmp24, Tmem54, Ntsr2, Ywhag, C6ORF120,
TCN1, Bltp3a, Cers6, Pde4a, Tbc1d4, Kirrel3, Bag4, Itk, Dgkg, Cxadr, Hic2, Lin7c, Gpr20, Atxn7l3b, Zfp74, Eif4e3, Smo, Atxn1, SMIM21, Ank, Glyat, Dnajc10, Lrrfip1, Katnbl1, Fuca2,
DEFB126, Pdcd6ip, Xpo7, Flt1, Rasl10b, Fmnl2, Yes1, Enc1, Slc1a2, Atad2b, Megf8, Pln, Exoc5, Hunk, Dsp, Phactr4, Utp25, Ppm1a, Ramp3, Trpv2, Itpkc, Dnmt3a, Rell1, Il6st, Ddx56,
Ldlrad3, Esr2, Prlr, Nemf, Plekha8, Plekha3, Lgsn, Marchf6, Tlk1, Reg4, Gsk3b, Map2, Mvb12b, Cnr1, Dnaaf5, Ptp4a1, Cxcr5, Engase, Cmc4, Mrc1, Fam178b, Gigyf2, Tfap2e, Ermp1, Asf1b,
Cd274, Mcc, Bmp2, Sdc2, Dscc1, Rit1, Arrb1, Mtf1, Sptbn1, Plek, Bend7, Aff1, Slc4a7, Adcy2, Usp25, Ube2v1, Hoga1, Hoxa9, Mecp2, Slc37a2, Pds5b, Srsf1, Arid1b, Nectin4, Acvr2a,
Tchhl1, Rpain, Gabbr2, Kcnj5, Nxf1, Klhl30, Sprtn, Psd2, Akr1b1, Gng12, Grb2, Kdg4, Btk, Septin6, Cdv3, CXORF36, Snn, Megf10, Rpe, Yipf5, Ovol1, Arhgap15, Pnrc1, Ppara, Magea5,
Tdg, Dph6, Adgra2, Cyld, Cyb5rl, Sstr1, Patz1, Itga6, Acvr2b, Abcb8, Crim1, Tmf1, Agfg1, Col12a1, Edem1, Dnajb3, Pdzk1ip1, Tbx5, Syt11, Zfp740, Vsig1, Rapgef4, Cd80, Ctsc, Dzip1l,
Setd2, Lrrc7, Ccn3, Hbs1l, Slc39a9, Tgm7, Scube3, Ambra1, Tab3, Fmnl3, Prpf3, Ppard, N4bp2l1, Zbtb8a, Tead1, Mef2a, Nsd2, Wdr7, Ssr1, Cabp7, Fbxo28, Klhl3, Rgs5, Rap2b, Tmem200b,
Rnf216, Golim4, Cab39, Zkscan1, Atp5mc1, Tns4, Runx1, Mapkapk2, Pcbp3, Scfd2, Naaladl2, Ano6, Dyrk1a, Ccser1, Vps37a, Zfp697, Kcmf1, Trdn, Naa38, Dixdc1, Sort1, Rbm12, Nfe2l1, Ect2l, Edn1,
Vamp3, Brwd1, Spata13, Foxp3, Vps26c, Mdm4, Gnptab, Prdx6, Psmd10, Prkaa1, Plod1, Sptlc2, Elmo2, Zc3h12b, Pcmtd1, Lpp, Rnf14, Il22ra2, Fignl1, Pde7b, Ephb1, Tstd2, Mycbp, Bdnf, Ubl4a,
Ermap, Samtor, Dlx2, Lamp2, Vldlr, Phf21a, Ap1g1, Pik3cd, Glt8d2, Smarcc2, Il13ra1, Max, Kcnc1, Fbxo25, Thap3, Ifih1, Tmod2, Fam114a2, Atl1, Vps4a, Zmpste24, Pip4k2b, Peli1, Saxo2, Tsc22d1,
Atxn7l1, CNTNAP5, Pkhd1, Kif3b, Irgq, Chd5, Ago1, Paqr3, Galnt15, Ube2d4, Stim1, Lzts3, Klf11, Cd244a, Elac1, Gcc2, Ntm, Jkamp, Siah3, Trps1, Lacc1, Clcn7, Ascc3, Bcap29, Cep97,
Ptpn3, Cep85l, Slc25a34, Samd8, Padi2, Adarb2, Plxna4, Pcdh11x, Tmem135, Cyp20a1, Edc4, Srgap3, Bcl9l, Golgb1, Ido2, Lcorl, Hephl1, Mycl, Steap1, Pard3b, Galnt17, Insig2, Erc1, Snph, Ascc1,
Ceacam1, Ppp6r3, Kdm7a, Celf3, Zfp217, Ptprf, Plcxd3, Ints7, Ikzf4, Traf4, Ermn, Rtl5, Scyl2, Bak1, Cav2, Cela1, Clmn, Ghsr, Appbp2, Mtcl1, Ext2, Ythdc2, Sec61a1, Arhgef12, Cisd2,
Mgat4a, Galnt7, Zfp91, Csrp2, Atp1b4, Ttc7b, Cygb, Stim2, ZNF398, Samd4, Cycs, Pdk1, Zfp112, Sec14l5, Prr11, Hsbp1, Rnf182, Ppp3ca, Foxm1, Matr3, Epb41l1, Nudt11, Thsd7b, Tardbp, Zic5,
Natd1, C6ORF62, Gria1, Sema3e, Slitrk3, C12ORF76, Tada2b, Parva, Aen, Abca1, Fn1, Slc25a44, Nol4, Sox9, Tspyl4, Atad3a, Spred2, Harbi1, Cnksr3, Hs6st2, Stard3, Clybl, Ktn1, Tpm3, Pcgf6,
Setx, Akap9, Tomm40l, Cdh6, Neurod1, Cndp1, Tmod3, Wdr47, Golga4, ZNF483, Ice2, Cd44, Gclc, Vps41, Chad, Ect2, Zfp592, Ldlr, Celf2, Coq5, Arnt, Sema5a, Hao2, Dcp1a, Xylb,
Cyp27a1, Mtmr7, Epg5, Fam43b, Wnk1, Rasgrp1, Man2b1, Dpf3, Kctd16, Diras2, Ndrg1, Ccdc12, Fam110d, Glp1r, Col4a6, Bhmt2, Itgb8, Zeb1, Flot2, Ammecr1, Phykpl, Srek1, Rps6kl1, Zer1, Rgmb,
Col9a3, Txndc15, Unc119b, Zbtb43, Arhgef3, Pon2, Pdzd7, Efl1, Fpgt, Ptpn4, Tll2, Zbtb7b, Dusp5, Pgm2l1, Alg9, Uqcrb, Sec16a, Spry4, Uri1, Stxbp5, Eml4, Mapre1, Liph, Dnajc3, Mon2,
Gria3, Oprm1, Ube2w, Nme2, Kin, Ago4, Calu, Serpinb9, Adam22, Tnfsf15, Prkcsh, Prf1, Selenot, Sgpl1, Sgtb, Tmem237, Thoc2, Helz, Nt5dc1, Nipsnap3b, Tia1, Snap29, Sufu, PCDH11Y, FUT10,
Stx11, Add3, Lzts1, Cog5, Lmbr1, Prnp, Arhgap36, Lrp2, Phf20l1, Atrx, Itga2, C2ORF69, Wdr76, Rbm48, Epop, Brcc3, Scn3a, Dnaaf4, Elp4, Slamf6, Npm1, Galr1, Map3k2, Pdlim7, Ccser2,
Gosr2, Elk4, Cfl2, Gnao1, Mob3c, Arb2a, Fam120c, Celsr2, Sbf2, Zc2hc1a, Gna12, Rida, Slc12a9, C5ORF51, Pex2, Uggt1, Ercc4, Lrrc19, Upf2, Rcn2, Cds2, Efr3b, Riok2, Nmt1, Slc16a14,
Lepr, Ppp1r11, Ankrd12, Aplp2, Ajuba, Iyd, Map3k1, Sbno2, Atrnl1, Dmrtc1a, Ppp2r5e, Alx4, Zdhhc6, Lsmem1, Kcnh1, Gabrg1, Apool, Rfx7, Itga3, Podxl, Slc5a7, Actl6a, Fbxw4, Tmem62, Afdn,
Mtf2, Hip1, Zfp326, Cep170b, Cfap97, Lypd6, Fbxw11, Ikzf2, Mybl1, Rnf40, Naip1, Cd46, Zfp30, Banp, C11ORF91, Fbxl17, Palb2, Casp9, Phlpp2, Gja1, Myo5a, Gapvd1, Tmtc3, Ebf1, B3galt5,
Ddx28, Prima1, Nr1h4, Ablim2, Hs3st5, Egr1, Heyl, Hcn4, Suclg2, Abcf1, Tmem176a, Rrp15, Tfdp2, Cdx2, Gcsam, Slc67a2, Acvr1b, Ino80d, Tnfsf11, Grwd1, Slc16a7, Tnfsf4, Itih5, Spats2, Sema3a,
Samd12, Hnrnpa0, Dcbld2, Rbm4, St8sia4, TMEM189-UBE2V1, Nde1, Sh3bgrl2, Camkv, Gja3, Prph2, Prph, Agpat5, Zbtb18, Itgav, Slc25a31, Zyg11b, Tmem33, Slc6a2, Kcna6, Th, Gng4, Chml, Cdhr1, Slitrk6, Armc2,
Nox4, Rag2, Arhgef37, Cfap263, Ift54, Med9, AU040320, Zfp365, Vps13b, Pgrmc2, Akap13, Mkrn1, Abcc5, Tbp, Epas1, Hlf, Ccnd2, Trim13, Dctn4, Pgap1, C1ORF216, Rbm25, Ahctf1, Scara5, Cbx2, Hepacam2,
Tspan6, Map7d3, Iffo2, Txnl4b, Hmgcll1, Spon1, Slc34a1, Mkln1, Col6a2, Ube2j1, Cggbp1, Sipa1l3, Ube2n, Sema6d, Thsd4, Larp1b, Ksr2, Myh15, Utp11, Zdhhc9, Lcor, Wdr17, Arid4b, Adcy1, Unc5cl,
Rhou, Kmt2a, Kdm4d, Ddhd1, Cacul1, Capns1, Itprid2, Rbm27, Fech, Tmem201, Eif4ebp2, Tomm20, Lamc2, Etnk1, Uhmk1, Ccdc141, Cd86, KRTAP13-2, Nicn1, Synpo2l, Zeb2, Hyls1, Ccl7, Gpr26, Nmur1,
Marchf1, Fen1, B3galnt1, Nacc2, Apc, Mysm1, Xpr1, Adgrg5, Ppm1h, Agbl3, ZNF831, Rhog, Prr5l, Gtf2b, Mllt6, Kcnj10, Trak2, Pbk, Agpat3, Slc25a17, C1rl, Dcaf7, Ankrd29, Septin5, Ss18l1,
Cst9, Iqgap2, Klf8, Cdk5r1, Abhd4, Rrm2b, Slco4c1, Nufip2, Spats2l, Cdk17, ANXA8L1, Senp6, Ddx6, Atp8a1, Mob3b, Hipk1, Acvrl1, Zhx1, Tmem106b, Syngr1, Nipa1, Serpinb8, Cbln3, Ptpn20, Gpbp1l1,
Itpkb, Thsd7a, Ccnjl, Usp6nl, Bhlhb9, Lpar4, Snx30, Ppp1r9a, Mpzl1, Lin28b, Nf2, Zfp800, Psmb11, Dnajb1, Tob1, C18ORF25, Asb11, Psma5, Syn3, Taf5l, Epha5, Otud6b, Vcf1, Fbxw5, Kdm6a,
Opcml, Atosa, Nup35, Flrt2, Rbm46, Tanc1, Cyrib, Pde7a, Ubl3, AW554918, Ccdc47, Serinc5, Irf2bp2, Angel2, Txlnb, Kansl1l, Prmt3, Fgg, Ldlrap1, Atp2b3, Iqgap1, Def8, Ywhae, Epn2, Tmem220,
Bcr, Scaf11, Nfia, Fgf7, Ippk, Ticrr, Dok6, Rbm47, Dgke, C3ORF52, Rspo4, Disc1, Insl5, Tpk1, Adamts3, Gpd2, Pde6g, Cdkn1a, Tep1, Wdr72, Trim58, Lsm2, Chst3, Tgif2, Atxn3,
Aldh3a2, Hsd17b12, Ribc1, Cryz, Ube2g1, Xk, Setd6, Slc2a2, Ptprt, Stam2, Nwd2, Zc4h2, Arpp21, Rhof, St8sia1, Hycc2, Net1, Chm, Or10w1, Smarcc1, Proser1, Scn7a, Tmem43, Raph1, C1ORF43,
Hif1an, C15ORF52, Pou2f1, Virma, Foxa3, Ppp1r8, Phyhipl, Cars1, Crnkl1, Recql5, ZNF397, Zfp93, Bend4, Csf2, Tenm1, Tmem47, Trim67, Xkr6, Cd151, Slc13a5, Pawr, Gpatch8, Gabbr1, Npy2r, Sptb,
Trim2, Mark1, Ptpru, Tbc1d5, Asap2, Fxr1, Pabir1, Xpnpep2, Cib4, Mterf2, Ncoa1, Ttc14, Atl2, Slc39a10, Wdr3, Grik3, Cracr2a, Kdm5a, Tmem141, Rnf141, Yod1, Golga7b, Setbp1, Gypa, Igf1,
Elavl3, Wnt2, Kdm1a, Mcfd2, Mib1, C5ORF64, Gjb4, Rnf19a, Tubal3, Nlk, Galc, Mtor, Akain1, Birc2, Trim66, Rtn4rl1, Prdm9, Hdx, Sp1, Naa25, Stc2, Cdc25b, DEPDC4, Slc22a5, Agtrap,
A1cf, Wasl, Nova1, Zfp710, Uxs1, Depdc1b, Zfp507, Fstl1, Nme1-nme2, Pdgfra, Dcx, Slc2a10, Sos2, Zpld1, Gja5, Cxcr1, Cldn6, Ankrd22, Ncam2, Ppp1r16b, Notch2, Mboat1, Med13, Plcb1, Rhob,
E2f1, Gfpt2, Hltf, KLLN, Senp8, Tmsb4x, Cwc25, Ireb2, Alg1, Map6, Pik3r5, Id2, Stau2, Map2k1, Frat2, Brca2, Trpm1, Glo1, Tom1l2, Gabra5, Setd1b, B3galnt2, Atoh8, Hnf1b, Pdcd7,
Reps2, Zxdc, Cavin4, Pag1, Pappa, Arhgap20, Tmem130, Nudt12, Atad1, Uso1, Abca6, Qtman, Fndc3a, Cpd, Plxnc1, Ciao3, Dsc2, Tmem198, Arhgap12, Fiz1, Sox1, Dio2, Cdc73, ZNF233, Necab1, S100g,
Nid2, Bcat1, ZNF334, Grem1, Clasp2, Hoxd4, Ppp2r2a, Pcgf5, Ankrd44, Cited2, Abhd6, Fam174a, N4bp2, Ahcyl1, Gpr160, Atp2c1, Styx, Eml6, Ccdc88a, KIAA1324, Ado, Baz2a, Ddx42, Ank1, Gclm,
Ddhd2, Mical3, Cblb, Herc4, Rb1, Brwd3, Smarca1, Pm20d1, Fut9, Mfsd6, Ak2, Aebp2, Plpp2, Zmynd11, Tmem170, Irf2bpl, Trim36, Cntd1, Eloa, Kcnv1, Sgms2, Nuf2, Lratd1, Cdc42, Ddit4,
Hectd3, Ophn1, Med19, Fam107b, Hectd2, Arl4c, Tmem132d, Adcyap1r1, Esyt3, Vma12, Oard1, C16ORF82, Sptbn5, Skp1, Syk, Dipk1a, Mast3, Morf4l2, Steap2, Gabra4, Rap2a, KRTAP10-9, Lrriq3, Sdhc, Aph1b,
G3bp2, Fat3, Pex7, Agfg2, Trappc13, Ptpn9, Fubp1, Uty, Zscan25, Atp11a, Lama4, Jmy, Gmeb2, Wasf3, Pdcl, Oga, Chchd6, Nf1, Klhdc3, St6gal2, Pura, Tmem144, Cnnm1, Hpgds, Srek1ip1,
Tecpr1, Arl15, WASHC2C, Slc12a6, Epb41l2, Gnal, Atp10b, Ppp2r1b, Rapgefl1, Usf3, Slco2a1, Ncapg, Stk36, Camk2d, Slc4a10, Stk38, St18, Pkd1, Arfrp1, Cldn16, Prnd, Bace2, Sec16b, Ppm1b, Mal2,
Nap1l1, Akap5, Tubgcp3, Ptgs2, Ptprq, Sdad1, Sepsecs, ZNF324B, Hnrnpa3, Mcm10, Luc7l3, Sbspon, Adamts1, Orai2, Psen1, Jdp2, Pomt2, Zmat3, Unc13c, Crppa, Pde1c, Sp8, Gsdme, Piga, KIAA1143,
Mms19, Tspear, Zfp346, Fbxl18, Nxt2, Tdrd6, Chrnb1, Gask1b, Pdzd11, Cln5, Aadacl3, Abca13, Nsmaf, Kif6, Cisd1, Sypl1, Map3k4, Nxph1, Fam181b, Dnah5, Or12d2, Siral2, Foxa2, Shc3, Sema3d,
Phax, Aff3, Rgs21, Ccdc85c, Lyst, Ccnf, Rnf6, Usp35, Mcts1, Cd226, Tacc2, Rbbp5, Myh10, Lrrc1, Bcl3, Specc1, Foxq1, C9ORF40, Eif5a2, Farp1, Edil3, Ikbkb, Nr2e1, Ndst3, Eri1,
Scml4, Grb10, Ptk2b, Scd1, Foxn3, Ak4, Qprt, Bloc1s2, Met, Kif17, Stk32b, Fgl2, Flrt3, Tnip3, Zfp655, Zfp641, Kbtbd13, Heg1, Tirap, Cdyl, Zmat1, Smoc1, Agxt2, Zhx3, Nrg1,
Syt9, Ebf4, Ppargc1b, Zfp524, Utrn, Bach1, Tubb3, Nexmif, Creb1, ZNF395, Rps6ka6, Gpsm2, Ube2f, Zdhhc18, Fgf1, Trim9, Mid2, Agk, Emp2, Klf12, Runx1t1, Rorb, Id4, Itpk1, Pex13,
Tyro3, Pde11a, Cbll1, Rnf38, Acvr1c, Cdc42se1, Dr1, Nkain2, Gcnt4, Atg10, Oxgr1, MS4A6A, Ube2h, Cnih2, Cpa4, Fam76a, Arhgap27, Derl3, Map3k13, Rbm41, Nrl, Repin1, Kcnn1, Polr1b, Sp6,
Fasl, Atp8b1, Mcam, Wdr49, Nipal3, Abcd2, Enox2, Duox1, Cacna1e, Mef2c, Dot1l, Synrg, Ube3c, Rnasel, Fam76b, Nr1d2, Fosl2, Cyb5b, Fgd6, Adamtsl3, Gabrp, Atat1, Pcyt1b, Hsf5, Zfp661,
Zbtb4, Pde4b, Map2k5, Pclo, Tcta, Fam221b, Tmem132e, Osbpl11, Fut4, Cd2ap, Gpa33, Mgll, Emc7, Srsf10, Nr3c1, Zbtb39, Stk40, Angpt1, Myo5b, Prpf40b, Rmi2, Sned1, MFSD4B, Cyp24a1, Mbnl1,
Ociad1, Vps37d, Ubqlnl, Pdlim5, Chd7, Cmip, C20ORF196, Plpp3, Bloc1s6, Erp29, Vps26b, Pamr1, Tll1, Lrrtm4, KIAA1211, Srp14, Mkrn3, Slc71a2, Ptprg, Slc24a2, C1ORF21, Cldn5, Kcnn3, Asb7, Rab11fip2,
Pcdh17, Rps6ka3, Elfn2, Zfp69, Chl1, Sh3pxd2a, Gpc5, Srsf2, Mrpl44, Zdhhc7, Abhd10, Paqr8, Ccn4, Slc17a9, Zbtb10, Calcrl, Cdip1, Zbtb41, Rnf208, Cep63, Astn1, Atp2b2, Plekhh1, ZNF324, L3mbtl4,
B4galt2, Usp13, Gpr85, Pea15a, Cep55, Map10, Metap2, Htt, Erap1, Insyn2a, Kcnab1, Cxcl11, Crebrf, Slc8a1, Senp5, Zmym2, C11ORF95, Bmp8b, Clic4, Nbeal2, Ccdc86, ARGFX, Cux1, Tnfaip8l2, Atp6v1a,
Usp47, Sapcd2, Megf6, Lifr, Chka, Pfkfb2, Cxcr2, Antxr2, Serpine2, C15ORF56, Cys1, Pgr, Rab3b, Cep85, Sh3rf2, Ccdc88c, Dna2, Yipf1, C5ORF63, Arel1, Npnt, Anxa8, Ankrd52, Gpc4, Patl1,
Plag1, Hps5, Pigv, Chsy3, Dtna, Prdm16, Slc46a1, Jmjd1c, Mlf2, Sik2, Strn, Vangl1, Tlcd5, Ankrd17, Iqce, Pip5k1b, Tnn, Pign, Minar1, Prr15l, Pcbp4, Rfxap, Arhgef10, Thyn1, Rgs4,
Morn1, Scamp1, Dmrtc1b, Bnipl, Srpk1, Evi5, Smpd3, Chmp5, Egflam, Vgll4, Vps53, Slc31a1, Kctd12, Pak4, Bbx, Aqp4, Dazap1, Gatad2b, Btrc, Kdm5b, Gabra6, Nutf2, Osbpl2, Vwf, Tmem229b,
Txlng, Phka1, Slc48a1, Ptprz1, Zfp652, Angel1, Actr8, Pnoc, ATAD3B, Grin3a, Marchf5, Dpagt1, Agl, Lingo2, Bmpr2, Llgl2, Stx17, Gpc6, Chst15, ZNF582, Axin1, Klf13, Kpna6, Ttc9, Riok3,
Ift57, Ranbp6, Kcna1, Meis2, Gpi1, Krt74, Synpo, Kpnb1, Cdnf, Qki, WASHC2A, Usp30, Fsd1l, Prune2, Tspan14, Slc5a3, ZNF576, Kitl, Ankrd50, Dsc1
